Disease: lethal congenital contracture syndrome 4
Species: Rattus norvegicus
Database: Rat Genome Database disease ontology annotations
Description: A lethal congenital contracture syndrome that has material basis in homozygous mutation in the MYBPC1 gene on chromosome 12q23.
Identifier: DOID:0060654
Synonyms: LCCS4
Parent terms: is a lethal congenital contracture syndrome
Evidence codes: ISO sequence orthology

Genes annotated directly (1):
- Mybpc1 (myosin binding protein C1): ISO from OMIM; ISO from ClinVar PMID:18414213
